Organism: Mus musculus
Source: Gene Ontology annotations
Aspect: molecular function
Evidence codes: IDA direct assay; IEA electronic annotation; ISO sequence orthology; ISS sequence or structural similarity

Genes annotated directly (2):
- Acsm2 (acyl-CoA synthetase medium-chain family member 2): enables, IEA; ISS; ISO
- Acsm1 (acyl-CoA synthetase medium-chain family member 1): enables, IDA PMID:11470804; IDA PMID:12709059; IEA; ISO

GO term: benzoate-CoA ligase activity
Catalysis of the reaction: ATP + benzoate + CoA = AMP + benzoyl-CoA + diphosphate.
Identifier: GO:0018858
Parent terms: is a CoA-ligase activity
